Organism: Mus musculus
Source: Gene Ontology annotations
Aspect: cellular component
Evidence codes: IBA biological aspect of ancestor; IDA direct assay; IEA electronic annotation; ISO sequence orthology; ISS sequence or structural similarity; TAS traceable author statement

Genes annotated directly (17):
- Gtf2a1: part of, IBA; IEA; ISO
- Gtf2a1l: part of, IBA
- Gtf2h2: part of, ISO
- Taf1 (TATA-box binding protein associated factor 1): part of, IEA; ISS; IBA; ISO; 1 more
- Taf10 (TATA-box binding protein associated factor 10): part of, TAS PMID:10469660; IBA; IEA; ISS; 2 more
- Taf13 (TATA-box binding protein associated factor 13): part of, IBA; IEA; ISS; ISO
- Taf4 (TATA-box binding protein associated factor 4): part of, IEA; IBA; ISO; ISO PMID:14580349
- Taf4b (TATA-box binding protein associated factor 4b): part of, IEA; IBA; ISS; ISO
- Taf5 (TATA-box binding protein associated factor 5): part of, IBA; ISS; ISO; ISO PMID:14580349
- Taf6l (TATA-box binding protein associated factor 6 like): part of, IEA
- Taf7 (TATA-box binding protein associated factor 7): part of, IDA PMID:10438527; IDA PMID:28893950; IEA; IBA; 3 more
- Taf7l (TATA-box binding protein associated factor 7 like): part of, IEA; IBA
- Taf7l2 (Taf7l2): part of, IEA
- Taf8 (TATA-box binding protein associated factor 8): part of, IEA; ISS; IBA; ISO; 1 more
- Taf9 (TATA-box binding protein associated factor 9): part of, IBA; ISS; ISO; ISO PMID:14580349
- Taf9b (TATA-box binding protein associated factor 9B): part of, IBA; IEA; ISO
- Tbp (TATA box binding protein): part of, IDA PMID:28893950; ISS; ISO; IEA; 1 more

Genes annotated directly: part of, IEA; ISO (11):
- Gtf2e2
- Gtf2h3
- Gtf2h5
- Tcea1
- Ercc3 (excision repair cross-complementing rodent repair deficiency, complementation group 3)
- Gtf2f1
- Ercc2 (excision repair cross-complementing rodent repair deficiency, complementation group 2)
- Gtf2b
- Gtf2a2
- Gtf2e1
- Gtf2h4

Genes annotated directly: part of, IEA; IBA; ISS; ISO; 1 more (5):
- Taf11 (TATA-box binding protein associated factor 11)
- Taf12 (TATA-box binding protein associated factor 12)
- Taf2 (TATA-box binding protein associated factor 2)
- Taf3 (TATA-box binding protein associated factor 3)
- Taf6 (TATA-box binding protein associated factor 6)

GO term: transcription factor TFIID complex
A complex composed of TATA binding protein (TBP) and TBP associated factors (TAFs); the total mass is typically about 800 kDa. Most of the TAFs are conserved across species. In TATA-containing promoters for RNA polymerase II (Pol II), TFIID is believed to recognize at least two distinct elements, the TATA element and a downstream promoter element. TFIID is also involved in recognition of TATA-less Pol II promoters. Binding of TFIID to DNA is necessary but not sufficient for transcription initiation from most RNA polymerase II promoters.
Identifier: GO:0005669
Parent terms: is a RNA polymerase II transcription regulator complex; part of RNA polymerase II, holoenzyme
